Factor: ZNF574 (zinc finger protein 574) (part 1 of 4)
Species: Homo sapiens
Database: GTRD 20.06
Method: at least one ChIP-seq meta-cluster of the factor in the promoter, -1000 to +100 bp from the transcription start site

Bound genes (9639):
A2M-AS1, AAAS, AADAT, AAK1, AAMDC, AAMP, AANAT, AAR2, AARS2, AARSD1, AASDH, AASS, AATBC, AATF, ABCA11P, ABCA15P, ABCA17P, ABCA3, ABCA4, ABCA5, ABCB10, ABCB4, ABCB7, ABCB8, ABCB9,
ABCC10, ABCC5, ABCC5-AS1, ABCD1, ABCD4, ABCE1, ABCF1, ABCF2, ABCF3, ABHD10, ABHD12, ABHD13, ABHD14A, ABHD14A-ACY1, ABHD14B, ABHD16A, ABHD17A, ABHD5, ABI1, ABITRAM, ABL2, ABLIM2, ABLIM3, ABR, ABRAXAS2,
ABT1, AC002310.4, AC002470.1, AC003102.1, AC004771.3, AC004771.4, AC004803.1, AC004908.2, AC005224.1, AC005256.1, AC005288.1, AC005332.4, AC005393.1, AC005523.1, AC005540.1, AC005625.1, AC005696.1, AC005837.4, AC005841.1, AC005906.2, AC005972.1, AC005972.3, AC006026.3, AC006213.2, AC006238.1,
AC006435.3, AC006449.6, AC006504.7, AC007029.1, AC007250.1, AC008060.2, AC008403.3, AC008438.2, AC008443.4, AC008572.1, AC008655.2, AC008686.1, AC008734.2, AC008735.2, AC008736.2, AC008738.1, AC008764.6, AC008875.1, AC008897.2, AC009093.2, AC009097.4, AC009118.2, AC009126.1, AC009127.1, AC009133.4,
AC009163.7, AC009309.1, AC009403.2, AC009495.3, AC009509.2, AC009961.1, AC010280.1, AC010319.3, AC010319.5, AC010325.2, AC010327.5, AC010336.1, AC010487.3, AC010654.1, AC010761.2, AC010761.5, AC011374.1, AC011445.2, AC011468.5, AC011500.3, AC011518.1, AC011815.1, AC011815.2, AC012150.1, AC012306.2,
AC012313.9, AC012409.1, AC012485.1, AC012615.1, AC013394.1, AC015795.1, AC015802.4, AC015967.1, AC016027.1, AC016257.1, AC016738.1, AC016876.3, AC018653.1, AC020765.2, AC020910.5, AC020922.4, AC020978.5, AC021188.1, AC022098.2, AC022146.2, AC022154.1, AC022364.1, AC022509.4, AC022784.3, AC022916.1,
AC023509.3, AC025283.2, AC025437.3, AC025437.4, AC025437.5, AC025766.1, AC026191.1, AC026803.2, AC027031.2, AC027277.2, AC027644.3, AC027682.4, AC034102.3, AC036222.1, AC044849.1, AC051619.6, AC051619.8, AC053503.5, AC064801.1, AC067750.1, AC067930.1, AC068205.2, AC068418.1, AC068473.5, AC068724.1,
AC068831.6, AC069185.1, AC069234.5, AC073050.1, AC073263.2, AC073314.1, AC073316.1, AC073508.3, AC073575.2, AC073842.2, AC073957.1, AC074286.1, AC078802.1, AC078846.1, AC078850.2, AC079305.1, AC079305.3, AC079313.2, AC080013.5, AC083843.2, AC084018.1, AC084346.1, AC084365.1, AC087239.1, AC087280.2,
AC087289.2, AC087388.1, AC087392.5, AC087521.3, AC090527.3, AC090607.5, AC090826.2, AC090844.2, AC091062.1, AC091271.1, AC092068.1, AC092171.4, AC092295.1, AC092720.1, AC092944.1, AC093152.1, AC093248.1, AC093424.1, AC093503.1, AC093512.1, AC093523.1, AC095057.2, AC096536.2, AC097532.2, AC099066.1,
AC099524.1, AC100778.1, AC100778.3, AC100791.2, AC100835.1, AC103591.3, AC103724.3, AC103925.1, AC103952.1, AC104187.1, AC104534.1, AC104564.2, AC104564.4, AC104640.1, AC104695.4, AC104985.1, AC105137.2, AC106028.2, AC107373.2, AC108134.2, AC109597.2, AC110769.2, AC112220.2, AC113398.2, AC114271.1,
AC114488.3, AC114956.1, AC114956.3, AC116025.2, AC118553.1, AC118754.2, AC120024.1, AC120114.2, AC121338.2, AC121761.2, AC121764.1, AC124067.1, AC124067.4, AC124276.1, AC125494.1, AC126773.6, AC127002.2, AC128709.1, AC129492.2, AC131235.3, AC132872.1, AC132872.2, AC133550.3, AC133552.5, AC134349.1,
AC134682.1, AC134772.1, AC135048.3, AC135178.4, AC137579.1, AC137590.2, AC137630.3, AC138466.1, AC139530.1, AC145207.2, AC145285.3, AC145285.6, AC231533.1, AC233992.1, AC233992.3, AC239800.2, AC242426.2, AC242426.3, AC243571.2, AC243585.2, AC243967.3, AC245014.1, AC245014.3, AC245052.1, AC245140.2,
AC245884.8, AC246785.3, AC254629.1, ACACB, ACAD11, ACAD8, ACAD9, ACADL, ACADS, ACADSB, ACADVL, ACAP3, ACAT2, ACBD3, ACBD4, ACBD5, ACD, ACIN1, ACO1, ACOT11, ACOT13, ACOT7, ACOT8, ACOX1, ACOX3,
ACP1, ACP2, ACP3, ACP6, ACSF3, ACSL3, ACSS2, ACTB, ACTMAP, ACTN1, ACTN2, ACTN3, ACTN4, ACTR1A, ACTR3, ACTR3C, ACTR5, ACTR6, ACTR8, ACVR1, ACVR1C, ACYP2, AD000671.3, AD001527.1, ADAM11,
ADAM15, ADAM22, ADAM32, ADAMTS1, ADAMTS10, ADAMTS15, ADAMTS17, ADAMTS20, ADAP2, ADAR, ADAT1, ADAT2, ADAT3, ADCK1, ADCK5, ADCY3, ADGRE3, ADGRE5, ADGRF3, ADGRG6, ADGRL1, ADGRL2, ADGRV1, ADH5, ADHFE1,
ADIPOR1, ADISSP, ADK, ADM, ADNP, ADNP2, ADPGK, ADPGK-AS1, ADPRHL1, ADPRM, ADPRS, ADRA1A, ADRM1, ADSL, ADSS2, AF129075.2, AF129408.1, AF233439.2, AFF1, AFF4, AFF4-DT, AFG2B, AFG3L1P, AFG3L2, AFTPH,
AGAP1, AGAP2, AGAP2-AS1, AGAP3, AGBL3, AGBL5, AGBL5-AS1, AGFG1, AGGF1, AGK, AGK-DT, AGO1, AGO2, AGO3, AGPAT1, AGPAT3, AGPAT4, AGPS, AGPS-DT, AHCY, AHCYL1, AHCYL2, AHDC1, AHI1, AHSA1,
AIDA, AIFM1, AIG1, AIMP1, AIP, AIRIM, AJUBA, AK3, AK4, AK5, AK6, AK9, AKAP1, AKAP1-DT, AKAP11, AKAP17A, AKAP19, AKAP3, AKAP8, AKAP8L, AKAP9, AKIRIN1, AKIRIN2, AKNA, AKR1A1,
AKR1B1, AKT1, AKT1S1, AKT2, AKTIP, AL008721.2, AL009181.1, AL020996.1, AL020997.2, AL021878.2, AL022724.2, AL023803.3, AL023806.1, AL031665.2, AL033528.2, AL034428.1, AL034548.1, AL035658.1, AL035701.1, AL049648.1, AL049780.2, AL080276.2, AL109811.4, AL117378.2, AL118558.3,
AL121578.3, AL121672.1, AL121985.1, AL132857.1, AL133396.2, AL133551.1, AL135818.2, AL136301.1, AL136361.1, AL137856.1, AL138762.1, AL138831.1, AL138831.2, AL138966.2, AL139035.1, AL139246.4, AL139288.1, AL139384.2, AL139412.1, AL139424.1, AL139807.1, AL157400.5, AL157813.1, AL157888.1, AL160291.1,
AL161640.1, AL161756.1, AL161937.1, AL162171.1, AL162231.2, AL162464.1, AL162591.2, AL162713.1, AL353708.1, AL353708.3, AL354919.2, AL355297.2, AL355482.1, AL355490.2, AL356289.1, AL356441.1, AL356488.2, AL356859.1, AL357033.3, AL357078.1, AL358115.1, AL358472.4, AL358933.1, AL359764.1, AL359878.1,
AL360012.1, AL360181.4, AL360268.1, AL360270.3, AL365436.2, AL390066.1, AL390294.1, AL391069.3, AL392046.1, AL392172.1, AL449266.1, AL450344.3, AL451042.1, AL451085.1, AL512625.2, AL513211.1, AL513314.1, AL513320.1, AL590302.1, AL590714.1, AL590787.1, AL592494.2, AL596094.1, AL627171.1, AL645608.2,
AL645608.8, AL645939.4, AL645941.1, AL672277.1, AL691403.2, AL732292.2, AL732314.6, AL807740.1, ALAD, ALAS1, ALCAM, ALDH1A2, ALDH1A3, ALDH3A1, ALDH3A2, ALDH4A1, ALDH6A1, ALDH7A1, ALDOA, ALG1, ALG10, ALG10B, ALG12, ALG13, ALG14,
ALG2, ALG3, ALG5, ALG6, ALG9, ALKBH1, ALKBH2, ALKBH3, ALKBH3-AS1, ALKBH4, ALKBH6, ALKBH7, ALKBH8, ALMS1, ALOX12B, ALOX12P2, ALOXE3, ALPL, ALS2, ALYREF, AMBRA1, AMD1, AMDHD1, AMDHD2, AMER1,
AMIGO1, AMMECR1L, AMOTL1, AMOTL2, AMPD2, AMZ2, ANAPC10, ANAPC11, ANAPC13, ANAPC15, ANAPC2, ANAPC4, ANAPC5, ANAPC7, ANG, ANGEL1, ANGEL2, ANGPTL6, ANK1, ANK2, ANK3, ANKEF1, ANKFY1, ANKHD1, ANKHD1-DT,
ANKHD1-EIF4EBP3, ANKIB1, ANKLE2, ANKRA2, ANKRD10, ANKRD11, ANKRD11-AS2, ANKRD12, ANKRD13A, ANKRD13B, ANKRD16, ANKRD17, ANKRD17-DT, ANKRD18B, ANKRD2, ANKRD20A5P, ANKRD20A8P, ANKRD24, ANKRD26, ANKRD27, ANKRD28, ANKRD36, ANKRD36B, ANKRD37, ANKRD40,
ANKRD42, ANKRD42-DT, ANKRD46, ANKRD49, ANKRD52, ANKRD53, ANKRD54, ANKRD55-AS1, ANKRD6, ANKS3, ANKS6, ANLN, ANO10, ANO4, ANO6, ANO8, ANP32E, ANTKMT, ANTXR1, ANTXR2, ANXA11, ANXA2, ANXA2R, ANXA2R-AS1, ANXA4,
ANXA5, ANXA7, AOPEP, AP000347.2, AP000350.5, AP000692.2, AP000769.2, AP000781.1, AP000944.1, AP001062.2, AP001107.3, AP001107.5, AP001160.2, AP001160.3, AP001267.1, AP001267.2, AP001267.4, AP001269.4, AP001412.1, AP001437.1, AP001619.1, AP001970.1, AP002478.2, AP003068.1, AP003174.1,
AP003419.3, AP005131.2, AP005329.3, AP1AR, AP1B1, AP1G1, AP1G2, AP1S1, AP1S2, AP2A1, AP2B1, AP2M1, AP2S1, AP3B1, AP3B2, AP3D1, AP3M1, AP3M2, AP3S1, AP3S2, AP4B1, AP4E1, AP4M1, AP5B1, AP5M1,
AP5S1, APAF1, APBA1, APBA3, APBB2, APBB3, APC, APEX1, APH1A, APH1B, API5, APLF, APLP1, APOL2, APOLD1, APOOL, APP, APP-DT, APPL2, APRT, APTX, AQP10, AQR, ARAF, ARAP1,
ARAP3, AREL1, ARF1, ARF3, ARF4, ARF5, ARF6, ARFGAP1, ARFGEF2, ARFIP1, ARFIP2, ARFRP1, ARGLU1, ARHGAP1, ARHGAP11A, ARHGAP11B-DT, ARHGAP15, ARHGAP18, ARHGAP21, ARHGAP22, ARHGAP24, ARHGAP26, ARHGAP27, ARHGAP32, ARHGAP4,
ARHGAP40, ARHGDIA, ARHGEF1, ARHGEF12, ARHGEF16, ARHGEF17, ARHGEF2, ARHGEF25, ARHGEF37, ARHGEF39, ARHGEF6, ARHGEF7, ARID1A, ARID1B, ARID2, ARID3B, ARID4A, ARID4B, ARIH2, ARK2N, ARL13B, ARL14EP, ARL15, ARL16, ARL2,
ARL2-SNX15, ARL2BP, ARL3, ARL4A, ARL5B, ARL6IP1, ARL6IP4, ARL6IP6, ARL8A, ARL8B, ARMC1, ARMC10, ARMC5, ARMC6, ARMC7, ARMC8, ARMCX4, ARMCX5, ARMCX5-GPRASP2, ARMH1, ARMH3, ARNT, ARPC1A, ARPC2, ARPC3,
ARPC4, ARPC4-TTLL3, ARPC5, ARPC5L, ARPP19, ARRB1, ARRDC1-AS1, ARRDC2, ARRDC3, ARRDC3-AS1, ARSG, ARSK, ARTN, ARV1, ASAH2B, ASB16-AS1, ASB6, ASB8, ASCC1, ASCC2, ASF1A, ASGR1, ASH1L, ASH2L, ASIC1,
ASNS, ASPH, ASPHD1, ASPSCR1, ASTE1, ASTN2, ASXL1, ASXL2, ATAD2, ATAD2B, ATAD3A, ATAD3B, ATAD5, ATE1, ATF1, ATF4, ATF5, ATF6, ATF6-DT, ATF6B, ATF7, ATF7-NPFF, ATG10, ATG101, ATG12,
ATG13, ATG14, ATG16L1, ATG2A, ATG3, ATG4A, ATG4B, ATG4C, ATG5, ATG7, ATL1, ATL2, ATM, ATMIN, ATN1, ATOSB, ATOX1, ATP11C, ATP13A2, ATP13A4, ATP1A1-AS1, ATP1B1, ATP1B3, ATP23, ATP2A1,
ATP2A3, ATP2B1, ATP2C1, ATP5F1A, ATP5F1B, ATP5F1D, ATP5F1E, ATP5MC1, ATP5MC2, ATP5MC3, ATP5ME, ATP5MF, ATP5MF-PTCD1, ATP5MG, ATP5MJ, ATP5MK, ATP5PB, ATP5PD, ATP5PF, ATP5PO, ATP6AP1, ATP6AP1-DT, ATP6V0A1, ATP6V0B, ATP6V0C,
ATP6V0E2, ATP6V1A, ATP6V1D, ATP6V1E1, ATP6V1F, ATP6V1G1, ATP6V1G2, ATP6V1G2-DDX39B, ATP8B1-AS1, ATP9A, ATP9B, ATPAF1, ATPAF2, ATR, ATRN, ATRX, ATXN1L, ATXN2, ATXN2L, ATXN3, ATXN7L1, ATXN7L3, AUNIP, AUP1, AURKA,
AURKAIP1, AURKB, AVPI1, AXDND1, AZI2, AZIN1, B3GALNT2, B3GALT4, B3GALT6, B3GALT9, B3GAT3, B4GALNT1, B4GALNT3, B4GALT1-AS1, B4GALT3, B4GALT4, B4GALT5, B4GALT7, B4GAT1, B4GAT1-DT, B9D1, B9D2, BAALC, BABAM1, BABAM2,
BACC1, BACE1, BACH2, BAG1, BAG3, BAG4, BAHCC1, BAIAP2, BAK1, BANF1, BANP, BAP1, BARHL1, BASP1, BAX, BAZ1A, BAZ1A-AS1, BAZ1B, BAZ2A, BAZ2B, BBC3, BBIP1, BBS1, BBS10, BBS2,
BBS4, BBS5, BBS9, BBX, BCAN-AS2, BCAP31, BCAR1, BCAR3, BCAS2, BCAS3, BCAT2, BCDIN3D, BCDIN3D-AS1, BCKDHA, BCKDHB, BCKDK, BCL11A, BCL11B, BCL2L12, BCL2L13, BCL3, BCL6B, BCL9, BCL9L, BCLAF1,
BCORL1, BCRP2, BCS1L, BDH2, BDKRB2, BDNF-AS, BDP1, BECN1, BEND3, BEST1, BET1, BET1L, BEX3, BFAR, BFSP1, BHLHE40, BHLHE40-AS1, BICD1, BICD2, BICRAL, BIK, BIN3, BIRC3, BIRC5, BIRC6,
BIVM, BKGD, BLACAT1, BLM, BLMH, BLOC1S1, BLOC1S2, BLOC1S3, BLOC1S4, BLOC1S5, BLOC1S5-TXNDC5, BLOC1S6, BLZF1, BMF, BMPR1A, BMPR1B, BMPR2, BMS1, BMS1P4, BMS1P4-AGAP5, BNC2-AS1, BNIP1, BOD1, BOD1L1, BOLA1,
BOLA3, BOLA3-DT, BORA, BORCS7, BORCS8, BPGM, BPHL, BPNT1, BPTF, BRAF, BRCA1, BRCA2, BRD10, BRD2, BRD3OS, BRD4, BRD7, BRD8, BRD9, BRD9P1, BRF1, BRF2, BRI3, BRI3BP, BRINP2,
BRIX1, BRK1, BRME1, BROX, BRPF1, BRPF3, BRWD1, BRWD3, BSCL2, BSDC1, BSG, BTAF1, BTD, BTF3, BTF3L4, BTG1, BTG2, BTG2-DT, BTG3, BTK, BTN2A2, BTN2A3P, BTRC, BUB1B, BUB3,
BUD13, BUD13-DT, BUD23, BUD31, BYSL, BZW1, C10orf143, C10orf88, C10orf90, C10orf95-AS1, C11orf24, C11orf52, C11orf58, C11orf65, C11orf68, C11orf98, C12orf43, C12orf57, C12orf60, C12orf76, C14orf93, C15orf40, C15orf61, C16orf46, C16orf86,
C17orf100, C17orf113, C17orf75, C18orf32, C19orf12, C19orf25, C19orf38, C19orf44, C19orf47, C19orf48P, C19orf53, C19orf81, C1D, C1GALT1, C1GALT1C1, C1GALT1C1L, C1orf105, C1orf122, C1orf159, C1orf174, C1orf21, C1orf21-DT, C1orf220, C1orf232, C1orf35,
C1orf52, C1orf53, C1orf74, C1QBP, C1QL4, C1QTNF1, C1QTNF2, C1QTNF6, C1R, C1RL, C20orf96, C21orf58, C22orf23, C22orf46P, C2CD2L, C2CD4A, C2CD5, C2orf42, C2orf68, C2orf76, C3orf38, C4orf33, C4orf36, C4orf46, C4orf51,
C5AR1, C5orf15, C5orf22, C5orf34, C5orf47, C5orf63, C6orf118, C6orf120, C6orf58, C6orf62, C6orf89, C7orf25, C8G, C8orf33, C8orf44, C8orf48, C8orf76, C8orf82, C9orf43, C9orf72, C9orf78, CA12, CA13, CA5B, CA5BP1,
CAAP1, CAB39, CAB39L, CABIN1, CABLES1, CABLES2, CABP1, CABYR, CACHD1, CACNA1A, CACNA2D4, CACNB1, CACNB3, CACNG8, CACTIN, CACUL1, CACYBP, CALCOCO1, CALCOCO2, CALD1, CALHM5, CALM1, CALM3, CALR3, CAMK2B,
CAMK2D, CAMK2N1, CAMLG, CAMTA1, CAMTA2, CAND1, CAND2, CANT1, CAP1, CAP1P2, CAPN10, CAPN14, CAPN15, CAPN7, CAPNS1, CAPRIN1, CAPS2, CAPZA1, CAPZA2, CARD8, CARF, CARHSP1, CARHSP1-DT, CARS1, CASC18,
CASKIN2, CASP10, CASP3, CASP7, CASP8AP2, CASP9, CAST, CASTOR3P, CASZ1, CAT, CATSPER2P1, CATSPERB, CATSPERD, CATSPERG, CAV1, CBFA2T2, CBL, CBLL1, CBLN3, CBR3-AS1, CBR4, CBX1, CBX3P2, CBX5, CBY1,
CC2D1A, CC2D1B, CC2D2B, CCAR1, CCAR2, CCDC102B, CCDC106, CCDC107, CCDC112, CCDC117, CCDC12, CCDC121, CCDC124, CCDC126, CCDC127, CCDC137, CCDC14, CCDC142, CCDC146, CCDC15, CCDC150, CCDC159, CCDC163, CCDC167, CCDC171,
CCDC174, CCDC178, CCDC18, CCDC181, CCDC184, CCDC186, CCDC191, CCDC192, CCDC22, CCDC24, CCDC25, CCDC28A, CCDC28A-AS1, CCDC28B, CCDC3, CCDC30, CCDC33, CCDC38, CCDC39-AS1, CCDC40, CCDC43, CCDC47, CCDC51, CCDC57, CCDC59,
CCDC6, CCDC66, CCDC71, CCDC71L, CCDC77, CCDC8, CCDC82, CCDC85C, CCDC86, CCDC88A, CCDC88B, CCDC88C, CCDC9, CCDC90B, CCDC91, CCDC92B, CCDC97, CCER2, CCL3-AS1, CCM2, CCM2L, CCN1, CCNB1, CCNB1IP1, CCNB3,
CCNC, CCND1, CCND3, CCNDBP1, CCNG2, CCNI, CCNK, CCNL1, CCNL2, CCNO, CCNO-DT, CCNT2, CCNY, CCNYL1, CCP110, CCPG1, CCR10, CCT3, CCT4, CCT6A, CCT6B, CCT7, CCT8, CCZ1, CCZ1B,
CCZ1P1, CD101-AS1, CD274, CD2BP2, CD300LG, CD46, CD68, CD70, CD72, CD83, CD8A, CDADC1, CDC123, CDC14B, CDC16, CDC20, CDC20-DT, CDC25C, CDC26, CDC37, CDC37L1, CDC37L1-DT, CDC40, CDC42, CDC42BPA,
CDC42EP1, CDC42EP3, CDC42EP4, CDC42SE1, CDC42SE2, CDC45, CDC50A, CDC6, CDC7, CDCA3, CDCA4, CDCA5, CDCA8, CDH13-AS2, CDH23, CDH24, CDH26, CDIN1, CDIPT, CDIPTOSP, CDK10, CDK11A, CDK11B, CDK12, CDK16,
CDK17, CDK18, CDK19, CDK2, CDK3, CDK4, CDK5, CDK5RAP1, CDK5RAP2, CDK5RAP3, CDK8, CDK9, CDKAL1, CDKL1, CDKL2, CDKL3, CDKL5, CDKN1B, CDKN2A, CDKN2AIP, CDKN2B, CDKN2B-AS1, CDKN2C, CDKN2D, CDNF,
CDO1, CDPF1, CDR2, CDR2-DT, CDS2, CDT1, CDYL, CDYL-AS1, CEACAM1, CEACAM21, CEACAM7, CEBPA, CEBPA-DT, CEBPB-AS1, CEBPZ, CELF1, CELF6, CELSR3, CEMIP, CENPA, CENPBD1P, CENPC, CENPE, CENPF, CENPK,
CENPL, CENPO, CENPP, CENPQ, CENPS, CENPS-CORT, CENPT, CENPU, CENPW, CEP104, CEP112, CEP120, CEP128, CEP135, CEP152, CEP162, CEP170, CEP192, CEP250, CEP290, CEP295, CEP350, CEP44, CEP55, CEP57,
CEP63, CEP70, CEP76, CEP78, CEP85, CEP95, CERCAM, CERS5, CERT1, CES2, CES3, CETN3, CETN3-AS1, CFAP20, CFAP206, CFAP210, CFAP276, CFAP298, CFAP298-TCP10L, CFAP299, CFAP410, CFAP52, CFAP53, CFAP54, CFAP57,
CFAP58, CFAP58-DT, CFAP61, CFAP65, CFAP68, CFAP69, CFAP74, CFAP99, CFDP1, CFL1, CGGBP1, CGN, CGRRF1, CHAC1, CHAC2, CHAF1A, CHAMP1, CHCHD2, CHCHD2P1, CHCHD3, CHCHD4, CHCHD5, CHCHD6, CHCT1, CHD1,
CHD1L, CHD2, CHD3, CHD6, CHD8, CHD9, CHEK2, CHERP, CHFR, CHID1, CHIT1, CHLSN, CHM, CHML, CHMP1A, CHMP1B, CHMP2A, CHMP4B, CHMP4C, CHMP5, CHN1, CHN2, CHP1, CHPF, CHPF2,
CHRAC1, CHRNA2, CHRNA7, CHRNB1, CHROMR, CHST10, CHST11, CHST12, CHST7, CHTF8, CHTOP, CHUK, CHURC1, CHURC1-FNTB, CIAO1, CIAO2A, CIAO2B, CIAO3, CIAPIN1, CIB2, CIBAR1, CIC, CIDEB, CIDECP1, CILK1,
CIMAP1C, CIMAP3, CIMIP5, CINP, CIPC, CIRBP, CIRSR, CISD2, CISD3, CIT, CITED2, CIZ1, CKAP2L, CKMT2-AS1, CKS1B, CKS2, CLASP1, CLASP2, CLASRP, CLCC1, CLCF1, CLCN3, CLCN6, CLCN7, CLDN1,
CLDN12, CLDN14-AS1, CLDN16, CLDND1, CLEC16A, CLGN, CLHC1, CLINT1, CLIP1, CLK1, CLK3, CLK4, CLMP, CLN3, CLN5, CLN6, CLNS1A, CLOCK, CLP1, CLPB, CLPP, CLPTM1, CLPTM1L, CLPX, CLSTN1,
CLTA, CLTB, CLTC, CLTCL1, CLU, CLUH, CLUL1, CMAHP, CMBL, CMKLR2, CMPK1, CMTR1, CMTR2, CNBD2, CNBP, CNDP2, CNGA1, CNIH2, CNIH3, CNIH4, CNKSR3, CNN3, CNNM1, CNNM3, CNOT1,
CNOT10, CNOT11, CNOT12, CNOT2, CNOT3, CNOT4, CNOT6, CNOT7, CNOT8, CNOT9, CNP, CNPPD1, CNPY2, CNPY4, CNST, CNTD1, CNTLN, CNTNAP1, CNTNAP2, CNTRL, CNTROB, COA1, COA3, COA4, COA5,
COA6, COA6-AS1, COASY, COG1, COG2, COG3, COG7, COG8, COIL, COL16A1, COL19A1, COL1A1, COL25A1, COL27A1, COL4A5, COL4A6, COL6A1, COL6A4P1, COL9A2, COLGALT1, COMMD1, COMMD10, COMMD2, COMMD4, COMMD5,
COMMD6, COMMD9, COMT, COMTD1, COP1, COPA, COPB2, COPB2-DT, COPE, COPG1, COPS2, COPS3, COPS4, COPS5, COPS6, COPS7A, COPS7B, COPS8, COPS8-DT, COPS9, COPZ1, COQ10A, COQ10B, COQ3, COQ4,
COQ5, COQ6, COQ8A, COQ8B, COQ9, CORO1A, CORO1B, CORO1C, CORO2A, CORO2B, CORO6, CORO7, COX10, COX10-DT, COX11, COX15, COX16, COX17, COX19, COX20, COX4I1, COX5A, COX5B, COX6A1, COX6C,
COX7A2, COX7A2L, COX7B, COX7C, COX8A, COXFA4, COXFA4L3, CPAP, CPE, CPEB1, CPEB3, CPEB4, CPLANE2, CPNE1, CPNE8, CPOX, CPPED1, CPSF1, CPSF3, CPSF4, CPSF6, CPT1B, CPT2, CPTP, CPVL,
CRABP2, CRACD, CRADD, CRAT, CRBN, CRCP, CREB3, CREB3L2, CREB5, CREBBP, CREBL2, CREBRF, CREBZF, CRELD1, CRELD2, CREM, CRHR1, CRIP1, CRK, CRKL, CRLF3, CRLS1, CRNKL1, CROCC, CROCCP2,
CROT, CRTC2, CRTC3, CRTC3-AS1, CRYBB2P1, CRYBG1, CRYBG2, CRYGEP, CRYGS, CRYZ, CRYZL1, CSAD, CSDE1, CSE1L, CSE1L-DT, CSF1, CSGALNACT1, CSK, CSKMT, CSNK1A1, CSNK1D, CSNK1G1, CSNK1G2, CSNK1G3, CSNK2A1,
CSNK2A2, CSNK2B, CSPP1, CSRNP2, CSRNP3, CST3, CST9, CSTF1, CSTF2, CSTF2T, CSTF3, CSTF3-DT, CSTPP1, CT62, CTB-30L5.1, CTBP2, CTC1, CTDNEP1, CTDP1, CTDP1-DT, CTIF, CTNNA1, CTNNAL1, CTNNB1, CTNNBIP1,
CTNNBL1, CTNND1, CTNS, CTR9, CTSA, CTSC, CTSH, CTU1, CTU2, CUEDC1, CUEDC2, CUL2, CUL3, CUL4A, CUL4B, CUTC, CUX1, CWC15, CWC22, CWC25, CWC27, CWF19L1, CWF19L2, CXCL12, CXCR4,
CXXC1, CYB561A3, CYB561D1, CYB5B, CYB5D2, CYB5R1, CYB5R5, CYCS, CYLD, CYP1A1, CYP1B1, CYP20A1, CYP26B1, CYP27A1, CYP27B1, CYP2E1, CYP2R1, CYP39A1, CYP46A1, CYP51A1, CYP51A1-AS1, CYREN, CYRIB, CYSTM1, CYTH1,
CYTH2, DAB1, DACH1, DAGLB, DALRD3, DANCR, DAND5, DAO, DAP3, DAPK3, DAPP1, DARS2, DAXX, DAZAP2, DBF4B, DBI, DBIL5P, DBNDD2, DBNL, DBP, DBR1, DBT, DCAF1, DCAF11, DCAF12,
DCAF16, DCAF17, DCAF4, DCAF5, DCAF6, DCAF7, DCAF8, DCAF8-DT, DCAKD, DCDC1, DCDC2, DCDC2B, DCLRE1A, DCLRE1C, DCP1A, DCPH1, DCTD, DCTN1, DCTN2, DCTN3, DCTN4, DCTN5, DCTPP1, DCUN1D2, DCUN1D3,
DCUN1D4, DCUN1D5, DCXR, DCXR-DT, DDA1, DDAH2, DDB1, DDI2, DDIAS, DDIT3, DDIT4, DDIT4L-AS1, DDN, DDOST, DDR1, DDX1, DDX11, DDX11-AS1, DDX11L5, DDX17, DDX18, DDX19A, DDX19A-DT, DDX19B, DDX20,
DDX21, DDX23, DDX24, DDX25, DDX27, DDX31, DDX39A, DDX39B, DDX39B-AS1, DDX3P2, DDX3X, DDX41, DDX42, DDX46, DDX47, DDX49, DDX5, DDX51, DDX52, DDX54, DDX55, DDX56, DDX60L, DECR2, DEDD,
DEDD2, DEF8, DEGS2, DELE1, DELEC1, DENND2B, DENND3, DENND3-AS1, DENND4A, DENND4B, DENND4C, DENND6A, DENND6A-DT, DENND6B, DEPDC1, DEPDC5, DEPDC7, DEPTOR, DERL2, DERL3, DESI2, DET1, DFFA, DFFB, DGAT1,
DGAT2, DGCR8, DGKA, DGLUCY, DGUOK, DHDDS, DHFR2, DHH-AS1, DHRS1, DHRS12, DHRS13, DHRS4, DHRS4-AS1, DHRS7B, DHTKD1, DHX15, DHX16, DHX29, DHX30, DHX33, DHX34, DHX35, DHX36, DHX37, DHX38,
DHX40, DHX57, DHX8, DHX9, DIABLO, DIAPH1, DIAPH1-AS1, DIAPH3, DICER1, DICER1-AS1, DIDO1, DIP2A, DIP2B, DIP2C, DIS3, DIS3L2, DISC1, DISP3, DIXDC1, DKC1, DKK1, DKK2, DKKL1, DLAT, DLC1,
DLEU2, DLG2, DLG3, DLG4, DLGAP4-AS1, DLL1, DLL4, DLST, DLX3, DLX6, DMAC2L, DMAP1, DMKN, DMRTA1, DMTF1, DMTF1-AS1, DMXL1, DNA2, DNAAF10, DNAAF11, DNAAF19, DNAAF3, DNAAF4, DNAAF4-CCPG1, DNAAF5,
DNAAF8, DNAH2, DNAI1, DNAI7, DNAJA3, DNAJB1, DNAJB11, DNAJB12, DNAJB13, DNAJB4, DNAJB6, DNAJB9, DNAJC1, DNAJC10, DNAJC11, DNAJC12, DNAJC14, DNAJC16, DNAJC17, DNAJC18, DNAJC19, DNAJC2, DNAJC21, DNAJC24, DNAJC25,
DNAJC25-GNG10, DNAJC27, DNAJC27-AS1, DNAJC28, DNAJC30, DNAJC5, DNAJC6, DNAJC7, DNAL1, DNAL4, DNASE1, DNLZ, DNM1, DNM1L, DNM2, DNM3, DNMT1, DNPEP, DNPEP-AS1, DNPH1, DNTTIP1, DNTTIP2, DOC2A, DOCK4, DOCK7-DT,
DOHH, DOK1, DOLK, DOLPP1, DONSON, DOP1A, DORIP1, DOT1L, DPAGT1, DPCD, DPF1, DPH1, DPH2, DPH3, DPH6-DT, DPH7, DPM2, DPM3, DPP3, DPP8, DPP9, DPY19L2, DPY19L3, DPY19L3-DT, DPY19L4,
DPY30, DPYSL2, DPYSL3, DPYSL5, DQX1, DRAM1, DRAP1, DRC12, DRC2, DRC4, DRC7, DRC8, DRG1, DRG2, DROSHA, DSE, DST, DSTN, DSTYK, DTD1, DTD2, DTWD1, DTWD2, DTYMK, DUS1L,
DUS2, DUS3L, DUSP10, DUSP11, DUSP12, DUSP19, DUSP3, DUSP6, DUSP7, DVL2, DXO, DYNC1I2, DYNC1LI1, DYNC2I1, DYNC2I2, DYNC2LI1, DYNLL1, DYNLRB2, DYNLT2, DYNLT3, DYRK1A, DYRK3, DYRK4, DZANK1, DZIP1L,
E2F2, E2F3, E2F4, E2F5, E2F6, E2F7, E4F1, EAPP, EBAG9, EBF1, EBNA1BP2, EBP, ECD, ECE2, ECH1, ECHDC1, ECI1, EDC3, EDC4, EDEM2, EDEM3, EDF1, EDN1, EEA1, EED,
EEF1A1, EEF1A1P23, EEF1AKMT2, EEF1AKMT3, EEF1D, EEF1E1, EEF1G, EEF2, EEF2K, EEFSEC, EFCAB10, EFCAB11, EFCAB13, EFCAB6, EFCAB6-DT, EFCAB7, EFHB, EFHC1, EFHD1, EFL1, EFNA3, EFNB1, EFNB3, EFTUD2, EGFR,
EGLN2, EGLN3, EHBP1L1, EHD3, EHD4, EHHADH, EHMT1, EHMT2, EI24, EID2, EID2B, EIF1, EIF1AD, EIF1AX, EIF1B, EIF2A, EIF2AK1, EIF2AK2, EIF2B1, EIF2B3, EIF2B4, EIF2B5, EIF2D, EIF2S1, EIF2S2,
EIF3D, EIF3E, EIF3F, EIF3G, EIF3H, EIF3I, EIF3J, EIF3J-DT, EIF3K, EIF3L, EIF3M, EIF4A1, EIF4A2, EIF4A3, EIF4B, EIF4E, EIF4E2, EIF4EBP1, EIF4ENIF1, EIF4G2, EIF5, EIF5A, EIF5B, EIF6, EIPR1,
ELAC1, ELAC2, ELAPOR1, ELAVL1, ELAVL2, ELF1, ELF3, ELK1, ELK4, ELL, ELL3, ELMOD2, ELMOD3, ELOA, ELOA-AS1, ELOB, ELOF1, ELOVL1, ELOVL2, ELOVL2-AS1, ELOVL6, ELP1, ELP2, ELP3, ELP5,
ELP6, EMC1, EMC10, EMC3, EMC4, EMC7, EMC8, EMC9, EMD, EME1, EME2, EMG1, EMG1-1, EML2, EML6, EMSY, EMSY-DT, EMX1, EMX2, EMX2OS, ENAH, ENC1, ENDOG, ENDOV, ENKD1,
ENKUR, ENO1, ENO1-AS1, ENO2, ENO4, ENOX1, ENOX2, ENPP1, ENPP3, ENPP4, ENSG00000004866, ENSG00000064489, ENSG00000100101, ENSG00000105793, ENSG00000111671, ENSG00000111780, ENSG00000111850, ENSG00000115239, ENSG00000116957, ENSG00000119812, ENSG00000120341, ENSG00000120709, ENSG00000124593, ENSG00000130703, ENSG00000139323,
ENSG00000140650, ENSG00000141858, ENSG00000141979, ENSG00000142539, ENSG00000144455, ENSG00000144785, ENSG00000145075, ENSG00000145391, ENSG00000145979, ENSG00000148362, ENSG00000152926, ENSG00000154874, ENSG00000156273, ENSG00000158169, ENSG00000159239, ENSG00000163156, ENSG00000164053, ENSG00000166272, ENSG00000167774, ENSG00000167807, ENSG00000168852, ENSG00000170919, ENSG00000174840, ENSG00000176222, ENSG00000176700
